Organism: Bos taurus
Source: Gene Ontology annotations
Aspect: biological process
Evidence codes: IBA biological aspect of ancestor; IDA direct assay; IEA electronic annotation; ISS sequence or structural similarity

Genes annotated directly (7):
- ACADSB (acyl-CoA dehydrogenase short/branched chain): involved in, ISS; IEA
- ALKBH7 (alkB homolog 7): involved in, IEA; ISS
- CPT1B (carnitine palmitoyltransferase 1B): involved in, ISS; IBA
- CROT (carnitine O-octanoyltransferase): involved in, ISS
- FABP4: involved in, ISS
- MECR (mitochondrial trans-2-enoyl-CoA reductase): involved in, IDA PMID:12654921; IBA
- THEM4 (thioesterase superfamily member 4): involved in, ISS; IBA

Genes annotated directly: involved in, IEA (33):
- PEDS1 (plasmanylethanolamine desaturase 1)
- ACOX3 (acyl-CoA oxidase 3, pristanoyl)
- ACOX1 (acyl-CoA oxidase 1)
- NAAA (N-acylethanolamine acid amidase)
- AACS (acetoacetyl-CoA synthetase)
- HAO2 (hydroxyacid oxidase 2)
- ACOXL (acyl-CoA oxidase like)
- CYP2C85 (cytochrome P450 family 2 subfamily C member 85)
- FASN
- CRYL1 (crystallin lambda 1)
- FADS6
- HADH (hydroxyacyl-CoA dehydrogenase)
- ACOT9 (acyl-CoA thioesterase 9)
- PM20D1 (peptidase M20 domain containing 1)
- AOAH (acyloxyacyl hydrolase)
- CYP1A1 (cytochrome P450 family 1 subfamily A member 1)
- ASAH1 (N-acylsphingosine amidohydrolase 1)
- HADHA (hydroxyacyl-CoA dehydrogenase trifunctional multienzyme complex subunit alpha)
- A0A3Q1LS03
- ACSL6 (acyl-CoA synthetase long chain family member 6)
- ABCB11 (ATP binding cassette subfamily B member 11)
- ACSL5 (acyl-CoA synthetase long chain family member 5)
- CYP2E1 (cytochrome P450 family 2 subfamily E member 1)
- PHYH (phytanoyl-CoA 2-hydroxylase)
- HACL1 (2-hydroxyacyl-CoA lyase 1)
- EHHADH (enoyl-CoA hydratase and 3-hydroxyacyl CoA dehydrogenase)
- CYP2C87 (cytochrome P450 family 2 subfamily C member 87)
- ACOT12 (acyl-CoA thioesterase 12)
- SGPL1 (sphingosine-1-phosphate lyase 1)
- ACAD9 (acyl-CoA dehydrogenase family member 9)
- ACSL1 (acyl-CoA synthetase long chain family member 1)
- ACOX2 (acyl-CoA oxidase 2)
- CRAT (carnitine O-acetyltransferase)

Genes annotated directly: involved in, IBA (8):
DBIL5, DBI, HSD17B10, ACBD5, ACBD4, LOC615277, ACBD7, ACSF2

Further genes annotated to more specific terms (156):
CYP4V2, GCDH, ECH1, SLC27A1, ACSL4, CPT2, ACSBG1, ELOVL4, HSD17B8, ACSM1, ADIPOQ, CPT1A, ALOX5, SLC27A6, LOC783879, LTC4S, ACLY, CYP2D6, GSTA1, PTGES2, CBR4, TECR, ACACB, TNFRSF1A, HACD4,
GPX1, PNLIPRP2, CYP2U1, ACADL, TECRL, DAGLA, PTGR2, LIPG, ELOVL3, ALOX12E, CYP2C23, MGST3, ACACA, ACSL3, ACADS, AKR1C4, PTGS2, PLA2G1B, CYP2C282, PTGDS, EPHX1, LPL, ACOT8, CPT1C, PTGIS,
ALOXE3, ABHD1, ALOX15, PRXL2B, LPIN3, LOC281806, DECR1, ABCD3, OXSM, LIPC, LOC100297709, ABHD3, OLAH, CYP2B6, FADS2B, SCD, LOC327709, ELOVL6, HACL2, A0A3Q1NDB1, LOC512541, CYP2F1, E1BBK7, ALOX15B, ADH5,
ACADM, TBXAS1, GPX4, PLP1, ELOVL5, PTGES3, HSD17B12, SLC27A2, ECI1, SCD5, CYP2C88, FADS2, PNPLA3, PTGR1, AKR1B1, ACSF3, AKR1C3, SLC27A3, ACAD10, HPGD, MLYCD, DECR2, ABHD2, AIG1, HACD1,
HACD2, ABCD2, ACSBG2, ECHS1, FADS3, LOC132342107, PPARD, ABCD4, PLA2G4A, ACAA2, ABCD1, ELOVL2, HSD17B4, CYP2B39, ACSM4, CYP2C281, PLA2G2F, CD74, SCP2, ECHDC1, LOC508916, PNLIPRP3, MTLN, DAGLB, PCCB,
TMEM135, ELOVL7, C1QTNF9, ALOX12B, HADHB, ECHDC2, ETFA, MCAT, ACADVL, SLC27A4, GLYATL2, ALOX12, E1B8U6, SLC27A5, ACAT1, LOC511425, PTGS1, ETFB, PTGES, NDUFAB1, LIAS, PNLIP, A0ABI0NQ98, 20ALPHA-HSD, CYP1B1,
LOC506594, CYP4B1, HPGDS, ACSM3, FAAH, HACD3

GO term: fatty acid metabolic process
The chemical reactions and pathways involving fatty acids, aliphatic monocarboxylic acids liberated from naturally occurring fats and oils by hydrolysis.
Identifier: GO:0006631
Synonyms: fatty acid metabolism
Parent terms: is a lipid metabolic process; is a monocarboxylic acid metabolic process
Child terms with annotated genes: very long-chain fatty acid metabolic process (19); long-chain fatty acid metabolic process (66); fatty acid biosynthetic process (75); fatty acid catabolic process (58); lipoate metabolic process (1); lipoxygenase pathway (9); fatty acid oxidation (52); unsaturated fatty acid metabolic process (66); short-chain fatty acid metabolic process (5); medium-chain fatty acid metabolic process (9); methyl-branched fatty acid metabolic process (3)
